Organism: Gallus gallus
Source: Gene Ontology annotations
Aspect: molecular function
Evidence codes: IBA biological aspect of ancestor; IEA electronic annotation

Genes annotated directly (2):
- FNTA: contributes to, IBA; IEA | enables, IEA
- FNTB: contributes to, IBA; IEA | enables, IEA

GO term: protein farnesyltransferase activity
Catalysis of the reaction: L-cysteinyl-[protein] + (2E,6E)-farnesyl diphosphate = S-(2E,6E)-farnesyl-L-cysteinyl-[protein] + diphosphate.
Identifier: GO:0004660
Synonyms: protein-cysteine farnesyltransferase activity
Parent terms: is a protein prenyltransferase activity
